Gene list: STAT5B
Species: Mus musculus
Database: Enrichr library JASPAR PWM Mouse 2025
Set type: genes with a predicted binding motif of a transcription factor near the promoter
Resource: https://jaspar.elixir.no/

Genes (2499):
Or6x1, Clcn6, Srp54a, Brip1, IGFL4, Cnga2, TAS2R13, Crtac1, Stx2, Smpd3, Tacr1, Zfp24, Dpep2, Tspan31, Nudt7, Cd226, Chic1, Plac1, Mast3, Or14j1, Dgke, Alyref, Aadacl2, ZNF454, Plod3,
KHDC1L, Eif3j1, Gprc5a, OR5K2, Mfn1, Slc27a1, Optc, OR5P2, Ap2s1, Ppme1, Fosb, Mycbp2, Gabrg1, Cyp7a1, Mageb6-ps, Blzf1, Ache, ZNF763, Trip10, Larp7, Gzmb, Tox2, Cnga4, Ubl3, Loxl4,
Mepce, Spag16, Pdha1, Atp6v0a1, Ppp4r3c1, Utp23, Ppp1r42, Frat1, Clec10a, Ppp2r5b, Tmem204, Tifa, Gpnmb, Fbxl16, Cd276, Sgcz, Golgb1, Spocd1, Exoc3, Mterf3, Got1l1, Cnbd1, Cpne9, Dennd2b, Bag3,
Tlcd2, Psmb10, Tigd4, Eif4a3, Mroh2b, Atp1a2, Mogat2, Tango2, Uxt, Adcy4, Fgf13, Misp3, Or1s2, Cox7a2, Cimip7, Tas2r142-ps5, Erich5, Fam13a, Parp1, LILRB5, Ddx41, Utp15, Csf2, Baat, Zcchc7,
Tmem59, Robo1, Cntn5, Dmap1, Ankub1, Id1, Gp2, Syt4, Ankrd34c, Sirt6, Capn11, Bicra, Atoh1, Samhd1, Sec14l3, Acsf2, Snf8, Ddc, HBA2, Mmp2, Srms, Nkx2-6, Polr1g, Nprl2, Bbs4,
Lipn, Nwd2, Ccdc47, Adrm1, Rexo4, Ube2v2, Vwa5a, Zfp770, Aplf, Rgs3, Clec2d, Ech1, Slc6a20b, Clcnka, Shld3, Dpysl4, Trim24, Cdh20, Gsdmc, Trim5, Arfip2, Uchl1, Rnaseh1, Mageb2, Cyth4,
Arhgap9, Nsmce4a, Kcnc3, Iba57, Aptx, Arhgef37, UTP14C, Camkv, Tcl1, Sgcg, Ceacam19, Or4c3, Sf3a1, TRIM6-TRIM34, Dusp13b, Gapdh, Slc6a15, Gbp6, CYP4F12, Bpifa1, OR4X2, Vdac2, Tnfrsf11a, Cnpy4, Ly6d,
TCL1B, Pagr1a, Ldlrad3, Efhb, Rasgef1a, Cd300lf, Aaas, Ormdl2, Zhx3, DNAH7, Galntl6, Clec2l, Nme6, Ttll10, Or10g9, Klhl21, Fignl1, Crabp1, Slc37a1, Pla2g4f, P2ry14, Ugt1a7c, Wdcp, Gprc6a, Magea10,
Tmem100, Gm2a, Ensa, Tmem240, Ifna7, Cer1, Mpv17l2, Smagp, Tex101, Cxcr4, Kcna7, Or1n2, Nars2, Pdhx, Krt85, CLEC4C, HBE1, Prss56, Foxq1, OR4A16, PRR23B, Pcdhga6, Tsc22d4, Rab28, ZNF582,
Kcnj2, Gmds, SERPINB3, Abhd14b, SCGB1D1, Or5d18, Scn4a, RNASET2, Pla2g4d, Ccdc196, Gid8, Zfp41, Msantd7, Or5b3, Alg8, Fcrla, Nherf1, Srl, Mrps18a, ZNF248, Lyst, Tnfsf15, Atf7ip2, Fmo1, Siglecl1,
Gemin6, Sirpb1a, Slc39a4, Dytn, Eef1akmt1, Slc51b, Zfp1, Chek2, Ppfia2, Or11h4, Slc25a45, Cyp27b1, Als2cl, Otud6a, Ankdd1b, Nipsnap1, Erbb3, Tbpl2, Gp1bb, Itprid1, Fcamr, Trappc11, Lrrc55, Foxl3, Timm10b,
CES2, Golt1a, Sult2a1, Pfas, Lama4, OR7E24, Xiap, Slc4a10, Gpr141, Mrpl39, Pcdhga12, Cd96, Orm2, Phb1, Serpini2, Pgbd1, OR5T3, Lin28a, Ptgds, Rnf25, HSFY1, Vhl, Atp6v0d1, Cdh17, Agmo,
VN1R4, Rps23, Phlda1, Tpbg, Ube2e2, Tmed5, Dolpp1, Cimip6, Pacrg, Rpusd4, Arhgef10, Catspere1, Etv2, Prickle3, Tmprss11a, Fam177a, Or2k2, Cdca4, B3galt5, Atoh7, Vax1, Glp2r, Cdnf, Ppp1r8, Ppp4r1,
Ino80b, Sh2d2a, Cacna1b, Cd72, R3hcc1, Gimd1, Ribc1, Grpel2, Flnb, Krtap26-1, Lrrc39, Kyat3, Tspan1, Fanca, Snx9, Dync2i1, Vps37b, Lgals3bp, Zkscan17, Uri1, Npy1r, Rsf1, Dpf2, Gabpb1, Cyb5r4,
Cep83, Obp2b, Hsd3b1, Psme3, Ang, Apol7a, Ccr6, Megf10, Accsl, Vwc2, Taf1c, Rpl35, Uchl3, Cables1, Krtap4-1, Rint1, Kdelr3, Grb14, Rps27a, Krt36, Slx4ip, Dcaf1, Cfap161, Btg4, Efcab3,
Wscd1, OR10H2, Ddx6, Nrl, OR51V1, ZNF561, Slc38a5, Col8a1, Atg13, Armcx6, Or1n1, Glt1d1, Slc4a5, Slc31a2, Lpar6, Smim44, Or9a2, Cops2, Alkbh8, Dnah8, Sco2, Or3a1, Slc25a15, Pyroxd2, Irf1,
Smim35, Vps45, Tmem161a, Snd1, Plscr1, Foxh1, Gpsm3, Cops3, TAS2R10, Pgc, Nrbf2, Pccb, Dnajc5b, Pcdh7, Dhrs13, Elof1, Grin3b, Scpep1, Cx3cr1, Dyrk2, Kcnk7, Or52n2, Lhx4, Ube3d, Asb9,
Celsr2, Or6c70, Proca1, Hvcn1, Vrk1, Prim1, ZNF845, Cstf3, Fbxo48, Ednra, Pzp2, Hoxd11, Fbxw20, SPATA31F1, ZNF510, Prickle2, Farsb, Nrbp1, Aldh1b1, Cd3d, Capsl, Sfxn4, Rhbdf1, Cldnd2, Gk,
Ctss, Eif4ebp1, Tmem167, Fmr1, Ube2e3, LPA, Nedd8, Myh6, Ranbp17, Rimklb, Atp13a1, Vta1, Gad1, Rps15, Stard8, Vangl2, Pars2, N4bp2l2, Dcun1d4, ZNF274, OR7G2, Cbll1, Ppy, Cubn, Ppp4c,
CDY2A, Trim54, Or8b12, Aifm1, Rnf144b, Dexi, Ccdc190, Polk, Akap8l, Tmem45b, Rdh16, TUBA3C, OR2AK2, C1qtnf5, Adam29, Cldn7, Pex26, Zfp239, Ippk, Adipoq, ATP5MGL, Psma5, Mrap, Gtf2f2, Reep5,
CST9L, Tmem45a, Tmt1a, Bbs1, Lrrc8d, Klf17, Mapk8ip3, Abl1, Apoh, OR5AC2, Dram2, Artn, Hoxc11, Tlcd3a, Psmg4, OR5K4, Sltm, S100a9, Stard5, Sema4b, Fam161a, Slc4a1ap, Slc4a4, Aqp9, Prdm5,
Kdelr1, Ccdc39, Spin4, Preb, Sat2, Ythdc1, Pcdhb12, Atp10a, Lrrn1, Kcnip1, Hus1, Ergic2, Clec4e, Npas1, Cd200r1, Ovch2, Bmpr2, KIR2DL4, Kirrel2, Cyb561a3, Serpina10, Tmem59l, Pwwp2a, Atp6v1c2, Cimap2,
B4galt7, OR5L1, Rpf2, CHD9NB, Zbtb34, Map2k6, Nlrp12, Harbi1, Sstr1, Ube2d1, SPIN2B, Isoc1, Lcn10, Slc23a1, Ly9, Dmbt1, Tulp4, C1ra, ZNF213, Erich6b, Or5an1, Mtif3, St6gal1, Ca5b, Thop1,
Or4d6, Pdzrn4, Gys2, Zscan2, Tbp, P2ry13, Polr3d, Smpd4, Elob, Actr3b, Prrg3, Or52e5, Nipal1, Synpo2l, Vps18, Zswim9, Ptpmt1, Fgb, Or4f17, Muc5b, Trem1, Jtb, Mad2l1bp, Lhx3, Dph1,
Tulp2, Adat1, Brms1l, ZNF429, Cdc5l, Fbxo3, Ripk3, Kiss1, Slc18b1, Mlkl, Mrgprx1, Ccdc40, Neil3, Slc19a1, Ambn, Ccnjl, Alpk1, Dsc3, Rabepk, Nxpe4, Treml2, Smim46, Lsm8, Rsph9, Atox1,
Acsbg1, B3gnt4, Entpd4, Gml, Rtl8c, Ankra2, Naaladl2, Mrpl10, Ift43, Or2ag2, Tollip, Dennd4a, Mfap3l, Gpr25, Triqk, Slc28a2, Mrpl33, Bmf, Stk32c, Il17d, Naa35, Slc71a2, Slc30a8, 4833439L19Rik, Rabep2,
Ddx39a, Exosc10, Ager, Pcdha4, Arl3, Colec11, Pex5l, Oxa1l, Pgap1, Ercc3, Agpat4, Cip2a, Pfn1, Tnfaip6, Tspan8, Pfkfb2, Klrc1, F7, Sepsecs, Tmprss4, Mettl6, Krt12, Vipas39, Prpf18, Aipl1,
LOC107987479, Nmral1, Hnrnpa2b1, Ifitm10, Il17rc, Cdk19, Thrap3, Bcl6, Taf6, Tas2r146-ps1, Tbx20, Rab3c, S1pr5, Mtfr2, Or10c1, Gbp2, Stk24, Cfap95, Gpr4, Npy2r, Mindy4, Ccdc191, D630045J12Rik, Slc6a1, Lipt1,
Svbp, Zcwpw2, Slc13a4, Tfr2, Tbc1d1, 2510039O18Rik, Tfeb, Pfdn6, Patl2, Dpt, Trpv5, Ahsa1, Myh11, FAM90A19, Tnfrsf1b, Hapln1, Mrps35, Dlc1, SERPINA1, Mtch2, Batf, SLC60A2, Slc68a1, Pla2g2a, Hp1bp3,
Pou2af2, Gabre, Cd300ld, Ccl27a, Catsperb, Enox1, Wfdc12, Pcdha9, Prl, Dok4, Cops4, Cnga3, Pth1r, Haus1, Sspn, Eps8, Tyr, Tigd2, Wdr20, Pnma1, Ddn, Insl6, Ctnnd2, Shisa4, Or52l1,
Or10q1, Fezf2, Lefty1, Rtel1, Gstp1, Akr1b10, Psmc5, Sh2b2, Serpini1, Taldo1, Fam124a, Alkbh3, Klf1, Piwil4, Ift20, Or2d3, Kdm1a, Frmpd3, Tmem235, Ogfrl1, Or10a3, Cxcl9, Ift22, Ogfr, Lifr,
Adam28, Fndc11, Rcc2, Iqcj, Camk2a, KRTAP5-11, Pank3, Polr2m, Ipmk, Rps13, Stx18, Cd40lg, Or4c12, Phyhip, Ccdc87, Pon2, Zfp653, Trim15, Rad54l2, Ndufv3, Dyrk4, Lrrtm3, SLFN11, ALPP, Epm2aip1,
Terb2, Krtap5-2, Cd2, Ccnh, Rbis, Ccdc195, Dhh, Msantd1, Abcc9, Thoc2, OR2T7, Tsc22d3, INS, Cfap65, Rps16, Abcb1b, Slc29a1, Slc26a1, Ctsg, Gpr26, Bcap31, Adcyap1r1, Map4k2, Mamdc4, HLA-DOA,
Snrnp200, Hspb1, Ciao2b, Grm6, Rhod, Cryab, Wdr25, RNASE7, Grep1, Ankmy1, Slc7a11, TGIF2LY, Pigr, Nfilz, Ubl5, Dhx16, Adamts17, Slc48a1, Dph3, Cul4b, Eme2, Dnaja4, Ap3s2, ZNF34, Ackr3,
Slc7a4, Il2ra, Tmod2, Ces5a, Pola2, Phkg1, Foxp3, C1s1, Zp3, Mocos, Gdf7, Vsig10l, FCGR2C, Evc2, Actrt2, Copz1, Ero1b, Ckap2l, Crygs, Rpl7l1, Lpcat1, Pdpk1, Fam229b, Spef2, Ldlr,
Dcps, Xrcc4, KIAA0825, Shroom2, Pglyrp3, Eps15, Ncapg, Trim69, Lmntd1, Pla2g3, Shisa9, Hephl1, Pla2g12b, Slit3, Slc10a6, Gad2, Csdc2, Ccdc201, Ftcd, Tnfrsf9, Bex2, Adam17, Man1b1, Nectin3, Pygb,
Lmod1, Cryba1, Tmem144, Cd8a, Ndufaf1, Srpx2, Serpinb9, Nlrp5, Deaf1, Iho1, Nlrp1a, Gstm1, Nipsnap3a, Prm2, Rgs9bp, Sgcb, OR2A1, Gria2, Acrbp, Klhdc9, Kprp, Kctd20, Atp2b4, Tpgs1, Ckm,
Cerkl, Apbb1, TCP10L, Scrn2, Teddm1a, Or4d11, RNF113A, Mdh1, Erbb2, Tmem9, Acsl6, SGO2, Smpdl3b, Dpp4, Pnma5, OR14A2, DEFB132, Wdr89, Eral1, Map3k6, Or13c3, Fxn, Tekt4, Rcn3, Ly86,
Ssb, Dnase1l1, Smc4, Trh, Cfap298, Hipk4, Rnf112, Bace2, Vrk2, Otog, CYP3A5, Mtnr1a, Smtnl1, Vps35l, Hoxb6, Dnajc13, Naa80, Tuba1b, Or6c76, SCGB1C2, Nelfb, Rnf17, Zgpat, Ccdc127, Rbm12b1,
Eny2, Gabarapl2, OR56B4, Fbxl19, Hdac3, LOC124905743, Or4d10, Dmtf1, Pla2g2c, H2bc13, Trp53rkb, Ldhal6b, Nlrp4e, Cst3, Marchf1, Leprot, Incenp, Aass, Mageb5, Catsperg2, Erich6, Or51l1, Mrps34, Lpp, Arl5b,
Cd248, Dcakd, Cckar, Slc6a19, Psme4, Kcnj15, Tecta, Cimap1a, Pter, Pcare, Pex7, Cnn2, Trex1, Rnaseh2c, Gng11, Dhx35, Ifit3, Pcbp4, Pdzk1ip1, Usp37, Pxdn, Gpn1, Pde6g, Arhgap36, PWWP4,
CCZ1B, Coasy, Mrgprd, Or4b1, Eipr1, Pirt, Klrb1, Hcrtr1, Syngap1, Hif3a, Hmbs, Spata21, Tlr6, Krt33a, Otud1, L3mbtl1, Folh1, P2rx2, Ndufa3, Bco1, Hint2, Socs3, Zfp128, Lypd2, Guca1b,
Tnpo3, Cby3, Sp9, Park7, ZNF77, Rps2, Fam20c, RBMY1D, Cramp1, Adam9, Nt5c, Krtap24-1, Bag2, Acod1, Sympk, Egfl7, TAS2R14, Lrrc17, Igbp1, Nom1, Atp2c1, Gramd2b, Klhl3, Commd9, Omp,
Icos, Pnisr, Rtn2, Rnase1, Cpt2, Dkk3, Nmrk2, Mccc1, Mrpl24, Btbd18, Dclk1, Or4e1, Pxmp2, Mx1, Ada, Spam1, Fes, C1qtnf12, Cmc1, Insl5, Rin2, Ptdss2, Col28a1, Ocstamp, Trpm3,
Cdk5rap1, Slc9a2, Ifitm5, Iqcn, Nrde2, Phyhd1, Or5b21, Acta2, Pxt1, Kcnj9, Clpsl2, OR8S1, SFTPA2, Ssrp1, Lrrn4, ZNF892, Rnf26, Fam20a, Dpcd, Cept1, Gpr180, Dhrs7, Abhd14a, Leap2, Antxrl,
Oaz2, XNDC1N, Fam174c, Smc6, Tnks2, Or6s1, Nicol1, Prdm10, Znhit3, Scgb3a1, Plp1, Dynlrb2, Spmip6, Dad1, Rnf7, Tacr3, Lrg1, Defb36, Whamm, Syt12, Rgn, Shc1, Fmo4, Ptges2, Stac3,
Rpl11, Ttll1, Taf9b, Cpne2, Lcn12, Tesk1, Pdcd1, Slc30a2, Gosr1, Rph3al, AQP12B, Saxo1, Nisch, Wdpcp, Pitpnb, Mrgprf, Mpp2, H2bc14, Dync2i2, Neu4, Btbd8, Hao2, MZT2B, Fzr1, Trub2,
PPP1R2C, Ciz1, GTF2IRD2B, Terb1, KIAA1755, Irgm1, Oas1b, Crybg3, Or4p4, Kcnab3, Lrp12, Slc4a9, Mydgf, Guca2b, Crisp3, Spns1, Scnn1b, Dnajb7, Tspyl1, Gfi1b, Pkdrej, Spag6, Chmp2b, Pag1, Abcd4,
Mprip, Crot, Acad10, Rdh13, Nudt11, Igsf8, Arln, Klc3, Fbxo10, Tmc8, Mstn, Sap30, Actg2, Areg, ZNF233, Utp11, Pip5k1a, Xkr8, Tinagl1, Gdi1, Hoxc6, Pgghg, Hace1, Pla2g4a, Pde4a,
Gnat1, Myl9, Gkn1, Xaf1, Dffa, Pmaip1, Adi1, Csrp1, Ing3, Ncam1, Atp8b4, Acta1, Afg2b, Lyl1, Ift140, Fate1, Il4i1, Cwc22, Aoah, Slc12a9, Glipr1l1, Rasl11a, Praf2, RBAK-RBAKDN, Mctp1,
Nat10, Zbp1, Ccin, Cep20, Kat6b, Psmd3, Plcg2, Daam1, Acaa2, Myh9, Tle2, Wdr74, Babam1, Cdhr4, Kif24, Msantd5, Zfp92, Golm1, Polrmt, Eml4, Flvcr1, Cxcr5, SLCO1B1, Zkscan14, Slc36a1,
Gngt1, Mcfd2, Ifnl2, Krt5, Fam170b, Cyb561d1, Myo1e, Nmi, Clip1, Hmg20b, Ndc1, Chp2, Aamdc, Creb3l2, Itih5, Nynrin, Grm7, Rnase12, Cox14, Nox4, Il27, Bola3, CALML5, Sack1c, Defa6, SLCO1A2,
Nmnat1, Or5ar1, CYP4F8, Zcchc10, Ccdc134, Specc1, Il10rb, Agxt, Terf2ip, Styx, Snx19, Surf6, Serpinb7, Smim26, Akap6, Slc7a13, Hsd17b4, Srebf2, Dnai3, HCAR3, SPINK9, Mybph, Tshb, Tvp23a, Cfap144,
EIF3CL, Iars1, OR8G3, Stoml1, Morf4l2, Nid1, Ccm2, Dynll1, Ccdc71l, Ccer2, Mrps11, Pycr1, Dgcr2, Klhdc7a, Dennd4b, Lrrc61, Tmem184a, Ryr1, Pdlim4, Izumo1r, OR14C36, Edem3, Pdzd2, Cdr2l, Gtpbp3,
Wfdc5, SLFN12L, Pik3r4, Foxj3, Tmtc3, Dmac1, Mpped2, Cstf2, Aldh18a1, Mst1r, Fkbpl, Tafa3, Etv6, OR5F1, Nfib, Prnd, Kdm1b, GTF2H2C, Cldn4, Chadl, Mgat4c, Nanos2, Tceanc, Ubl4a, Ube2n,
Pnkd, Tmem260, Mrc1, Tm4sf20, Klf14, Nkain4, Adck5, Calhm3, Rps7, Smarce1, Pcdhga2, Dpp10, Rxylt1, Ndufa2, Manf, Ghsr, Prelid3a, Ifi35, Mapre2, Tesmin, Cltb, Fam187a, Lpo, Mtcl3, Smc1a,
Rasgrp2, Qsox2, Ifrd2, Srsf1, Scart1, Saa4, Pcbd1, Tspan32, Rnf121, Tmie, Mmab, Hoxb4, F9, Bin1, Sall4, CES3, Tmem43, Hnrnpc, SERPINB1, Adat3, Shmt2, Mien1, Prr5, Poll, Svop,
Cfap221, Rpusd1, Fmr1nb, Zfp146, Mycn, Slf1, Akap9, Slc25a37, Mettl1, Rmdn2, Scg2, Cox6c, OR5T2, Ms4a7, Pard3, Egf, Tmem225, Cpsf4l, Senp2, Edn2, Psmb1, Qrfpr, Mtr, Glt8d2, OR2T8,
Or5m3, Or51q1, Tmem208, Upk1a, Tex52, Or56b2, Lrig3, Ubp1, Vsig2, Pitx3, Ankrd44, Ccdc157, Cdk9, Pcdhb16, Nubp2, Mtbp, Trub1, Rbm8a, Gzmm, Clptm1l, Prss2, Kcnmb1, Hyal2, Cdkl3, Fkbp6,
Klk6, Lin54, Cxcl14, Pelo, Ndufab1, Havcr1, Troap, Ankrd24, Wif1, Or2l13, EOLA2, Socs6, Spop, Smlr1, Vim, Phpt1, Spaar, Ankrd53, Unk, Dzip3, Uba1, Akt2, Ciao3, Gpm6a, Eno3,
Asb8, RGL4, Trim50, Gbp4, Icam4, Gabpa, Gpkow, Cdcp2, Plxnb1, Csf3, Proz, Gsdma, OR1I1, Ephb6, Sytl4, Scaf1, Ccl8, Gpx3, Hoxa10, Plekhn1, MS4A6A, Hmgn5, Slc26a3, Pals1, Abcc2,
Cd55, Ear3, Sycp3, Angptl7, C2cd3, Mlph, Lbx2, Ppm1j, Klk1, Slc39a6, Sdha, Hsd17b1, Pabpc4l, Sgk3, Soat2, Zkscan4, B4galnt1, Zfp366, Hfe, Tmem72, Cd274, Celsr3, Oxnad1, Rxfp4, Xrcc1,
Cdh12, Cd209a, Sack1a, Smco2, Ceacam20, Nol6, Kpna2, Chia1, Tradd, Uqcr11, Casr, Slc8a1, Ap1b1, Ptpn22, Mipep, Chtf18, Alkbh2, LRRC37A2, Cend1, Dnajc27, SIAH1, Ppa1, Nrip2, Pdlim3, Tesc,
Cngb1, Col8a2, Cd52, Dhrs7c, Ppt1, GNG5B, Eef1a2, Zfp42, Npffr2, Sbspon, Gga2, Tslp, Frk, Fech, Arhgap19, Ccdc169, L3mbtl4, Depdc7, Cpne8, Maml2, Ddr2, Nat8, Tfap2a, Gpbar1, Dph7,
Snapc5, Gpr108, Prdx5, OR8G5, Mrpl30, OR4C6, Cyyr1, Cylc1, Ccdc159, Tbc1d13, Cma1, Slf2, Gata6, Fstl3, Or52r1, Cpsf7, Or5al1, Cd300c, Rbfox3, Chchd4, DEFB103B, Men1, Taf1b, Ucp3, Snrnp35,
Ern2, Cks1b, Wdr55, Calb2, Pex6, Cited4, Ccdc18, Stk36, Ptp4a1, Ift56, Fam111a, H4C15, Pla2g1b, Ffar3, Riox1, Cstb, Cxcl3, Wee2, Ccdc170, Fkbp8, Sar1b, Hoxb13, Pemt, Tex46, SERPINA3,
Ppil2, Nalcn, Nup62, Mbd1, Nudt13, Coq3, Cd3e, Tgoln2, Gdpd1, Bpifb6, Bcl2l14, Dnmt1, Lrrc28, Llgl1, Lypd8, Aph1b, Tac4, Panx1, Dynlt3, Slc38a1, Slc44a3, Crb1, Ermard, KRTAP4-5, Fhip1b,
Tubgcp3, Dusp28, Trim43b, Sirt1, Lipe, Dhx34, CLDN34, Tex13d, Ptpn21, Gfral, Sertad3, Tmprss13, Tead3, Scn8a, FXYD6-FXYD2, Clec16a, Mrps25, ZNF317, OR8K5, Id2, Mpz, Cars2, Sh3d19, Kdf1, ZNF282,
Sec14l2, Or2b11, SPDYE21, REG1B, Mrpl54, Mybpc2, Gata1, Armcx3, Selenop, Eno1, Jpt2, Usp2, SSX4B, Kifc3, Nodal, Zfp488, Nek10, Lrrc27, Kxd1, Nxn, Elp6, Agtpbp1, ADH1B, Ndel1, VN1R5,
Slpi, Cntn1, Rnasel, Usp32, Gen1, ZNF334, Bcat1, Galm, Pinlyp, Wdr4, Qrich1, Asb11, Ehmt2, Myocd, Mrgprg, Golt1b, Neurod1, Pdcd10, Krt84, Nudcd1, GGTLC1, P2ry6, Prmt5, Prss8, Notch3,
Stmnd1, Dgat1, Ca13, Myo15a, Cripto, OR2T5, Ccdc71, Apba3, DYNLT2, Aknad1, Anxa9, Afm, Zfp661, Serping1, Sec14l4, Mybpc3, Rhbdl1, Alkal2, OR7A17, Ucma, Hnf4g, Sap18, Socs4, Cyfip2, Pom121l12,
Spint4, Adamts8, Eepd1, Scoc, Galnt5, Slc35f1, Dcun1d5, Crebrf, Magel2, Kcp, Nfam1, Nfkb2, Efcab14, Hmga1, Sec24a, Casc3, Prima1, Myadm, Csf2rb, Cib1, Tyw2, Aldh1a1, Dynlt2b, Cbr3, Tbc1d5,
Washc3, Cuedc1, Mrpl34, Ndufc1, Bdh1, Timp2, Sptlc3, Pxdc1, Rad50, Ripk2, Mysm1, KRTAP10-11, Acsl5, Ilkap, Yju2, Cnksr2, Alas2, Ctse, Or56b1, Rbm28, Tbcel, Taf7l, Uqcc3, Tma16, Lrif1,
Bdkrb2, Psmd4, CCL23, Ppp1r14d, OR4C45, Mmp13, Bcl10, Mab21l3, Or2a14, Fer, Pcolce, Bdkrb1, Rrp7a, Cdca7, Spon2, Lzts2, Tpo, Fcer1g, Vpreb1a, Xkr7, Eloc, Mgarp, Scyl2, Bcl2a1a, Bub1b,
Cntln, Itga6, HLA-DMB, Serpinb6a, Parm1, Potefam1, Tlr8, Sft2d2, Shoc2, Prkcsh, Trpm2, Kdm5a, Fam184a, Hyal3, Mitd1, Cep97, Cda, Or52d1, H2al3, Dcst2, Map9, Gpatch4, Csn1s1, Tmem140, Apex2,
Psmb7, Lrrc74a, Napsa, Proser3, Cish, Cfh, Smim22, Ncr1, Pcdhga5, Sectm1b, Mrpl15, Mical2, Ldaf1, Asxl1, Kcnh8, Gdpd3, ZNF189, Dbi, Gpr17, ST20-MTHFS, Rnf151, Zfp212, Ino80c, Lrrfip1, Ckmt2,
Sptbn2, Stil, Pigu, Dusp5, Ticrr, Ptcra, Hmgb4, Gprin2, Rhbdl2, Mpdu1, Scg5, Tceal6, Or51f1, Cbln4, Itm2a, Mthfd1, Oas3, Svopl, Cox8c, Nol10, Atg4a, Cd36, Tenm4, Pcsk6, Ccdc82,
Gal3st3, Ankrd16, Tsga13, Csta1, Irf2bp1, Hspb6, Prkag2, Ly6g5c, Adss2, Hoxd3, Tmem74b, Fpr2, Pmel, Prm3, Zfp281, Lingo2, Vrk3, Il33, Tnip2, Zfp598, Zscan10, OR10AG1, Mei4, Acot9, Adam18,
Drc5, Magi2, Gltpd2, Adamtsl4, Tmem174, Rbmx, Itih3, Cox5b, Fgf5, Pikfyve, Fkbp9, Zcwpw1, Dync2h1, Aen, Sh2d3c, Apobec2, Foxred1, Vat1, Obscn, Stab2, Bcl9, ZNF724, Nox3, F2rl1, Loxhd1,
Birc7, Cimip4, Meaf6, Cdc16, Chodl, Nfyc, Ramp2, Slc6a2, Cldn19, SPATA31A1, Dnaaf3, Klhl31, Akap13, Or5d14, Nrp1, Garin1b, Pim2, Mrpl40, Lgals12, Or4c11, Mcoln2, Eif2ak3, Tmem278, Fastk, Hdac9,
CYP2A7, Bpnt1, ZNF780A, Vps53, Eri3, Ppp1r21, Sfxn2, Prdx1, Hamp, Rbbp9, Svil, Bcl3, Mrpl13, Eif4e1b, Inpp5j, Serpinb10, Ctdsp2, Sfi1, Cep15, Nfe2l3, Atp11c, Nanos1, Pcdhgb5, Ttc13, Erg28,
Rpp30, Cuta, Glo1, Eif1ax, Ivns1abp, Mpeg1, St6gal2, Cdc25b, Psme2, Prkg1, Bend5, Atg7, Dido1, Mrpl53, Mybpc1, Pou3f3, Ugt1a6a, Manbal, Dctn1, Plgrkt, Anxa4, Nfxl1, Rbm5, C5ar1, Ptger4,
Tmem205, Cadm1, Nop58, Pcdhgc3, Cd69, Gpx8, Mmp12, Cdyl2, Pafah2, Tbc1d16, Tgfb1i1, Oit3, Armc8, Slc24a1, Aspm, Mettl16, Lyn, Ccp110, DGCR6L, Vit, Klf12, Asf1b, Slc17a9, Mphosph8, Kars1,
Inhca, OR4C16, OR7G3, Steap4, Fhip2a, Slc26a6, Mlh3, Slc7a8, S100a6, Fbxo40, Kcnc4, Galnt17, Hspa14, Washc4, Mlh1, Adm2, Slc12a8, Mesp2, Decr2, ZNF383, PNMA6F, Mymk, LY75-CD302, Atp5f1a, Clpp,
Tmem216, Mss51, Mrps5, Ifi30, Calml4, Dennd11, Ccs, Mansc1, KIF4A, Erc2, Nphs1, OR5H15, Klhl34, OR7G1, Dek, Mpp3, Fhl2, SLC22A9, Soat1, OR7D4, Rbck1, Hivep3, Trmu, Ttll6, Lbp,
Tube1, Meiosin, Coro1a, Nme2, Efcab12, Tbk1, Prr5l, Wdhd1, Ddx1, Hid1, Akip1, Magix, Ntmt2, Svs3a, Mpzl2, Tmem217b, Btc, Fbxw9, Gc, Rhobtb1, Pdzd9, CYP2J2, Serpina12, Nckap5, Wdr46,
Fam131c, Smco4, Rnase13, Slc25a44, Aldh3b2, Ccdc51, Rbpjl, YY1AP1, Cyp26b1, Lrrc8c, Or4c15, Amotl2, OR8H3, Dnajc4, Cfb, Ctxnd2, Muc13, Ftsj3, LOC112694756, Prx, Tmem14a, Bcl7b, Sox1, Fibp, Tph2,
Tmco5a, Zfp775, Pcdhb5, C1qc, Oxr1, Slc4a1, Ifi211, Rragc, Tcf20, Acsm1, Knl1, Or5k3, Psmb8, Spred1, Myo5a, Bmp15, Hnf1a, Efcab10, Rgs18, Slc25a27, Nqo2, Adck1, Rigi, Aadacl4, Hcfc2,
Atp1a4, Phf1, Ccdc85a, OR10G2, Pcdh15, Tmem128, Trps1, H2bc4, Ascl4, Ccr1, Recql, Tnfaip1, Sos1, Gtse1, Kdm6b, REG1A, Lmnb2, Ano4, Fam3b, Atp1b4, Dand5, Pax4, Trpv3, Dhdds, Natd1,
Pdcl2, Or1q1, Aff2, Syt14, Cel, Spata1, Proc, Aifm2, Zfp354a, Pcdha3, Sst, KRTAP13-3, Lpar3, Wdr70, Spaca9, Serpina9, Top6bl, Elapor2, Gmppa, Or5d3, Lrig1, Prlhr, Nnt, Uggt1, Gpr61,
Mcrip1, Prkci, Myo16, Mageh1, Trim55, Clec1b, Gabra6, Cep290, Tspan2, Ndufb6, Hoxd1, Kcnj16, Rbm27, Kirrel1, Hook2, CCL21, Gpr158, Ddx56, Eapp, Itga11, Or6c1, Serpinb5, Krt71, Homer3, Bbc3,
Il11ra1, Vsig8, Nemf, Ptk6, Rnft2, Wnt9b, Oxgr1, Taar1, Krt28, Vwa5b2, Ccl2, Mpv17, Ccl11, Or2h1, Slc25a2, Prkar1b, OR4C46, Kdelr2, Sema4g, Eif2ak2, Myef2, Jak3, Kng1, Cybb, Pla1a,
Tcp11l2, Socs2, Pigh, Ttc4, Bcam, Lag3, Gpr82, Spint1, Fbxo16, Hdx, Vps39, Il27ra, Eddm3b, Efna3, Fkbp5, Slc26a7, Percc1, Slc28a1, Lrtm2, Prrg2, Rpain, Syce1, Smndc1, Serpina1f, Fermt3,
Hpd, Cgn, Mns1, Parl, Or52h1, Tnfsf13, FTL, Ca6, ARPIN-AP3S2, Hc, Zhx2, Inhba, Kcnma1, Ttc39b, Abhd4, Fxyd4, Tmprss2, Tff3, Aoc1, Snapc1, Tmem71, Patz1, Slc39a2, Treml4, Tars1,
Mrpl50, Corin, Snapin, Or10z1, Ripor1, Sucla2, A2m, Sftpd, Kcnab1, Cfi, Cdon, Lct, Tmem130, Creb3l4, Lzic, Nap1l3, CTAG1B, PRAMEF7, Dusp2, Slc45a1, FAM9B, Cnot6l, Cebpe, Isca1, CEACAM21,
Nfkbie, Tdo2, Utrn, Gkap1, Pogz, Il24, LY6S, Rap2c, Ccna1, Kcnmb3, R3hdm2, Metap2, Zap70, Nsd3, Txlnb, KRTAP4-3, Prps1l1, Kcna4, Rpl38, Or8k3, Brinp3, Syt1, Sec11c, Acp4, Fbxl8,
Mroh7, Ltbp4, Psmd1, Aldh1a3, Clstn1, Rps14, Trappc13, Nr6a1, Rskr, ZNF384, St6galnac3, Rbm4, Chml, Irak2, CYP4F2, Cdhr3, Dcdc2a, Ankrd37, Prr11, Klk4, Nlrp3, Sntg1, Phf11, Vps4a, Nek3,
Prkn, Gdf11, Ptgdr, Etf1, Mrpl18, Zfr, Nkx1-2, Opcml, Arih2, Clasp1, Myl7, Lrrc38, Prss23, Spink8, Hoxd4, ZNF45, Tmem18, Pjvk, Izumo1, Mogat1, Magohb, Cimip1, Zkscan6, Traf5, Abi2,
Tbc1d22b, Selenbp1, Pkmyt1, Snapc3, Ccdc126, Pcca, Crisp2, Ces1g, Mia, Prkcg, Wdr27, ZNG1F, Cyb561d2, Gmpr2, Fer1l5, As3mt, Trpv1, Gpr34, Tbcd, Aldoc, Srarp, Prox1, Pipox, Nlrc3, Tssk2,
Cd209b, 6430548M08Rik, Fhit, Htr1a, Il11, Sack1h, OR1A2, Ddx17, Lce1m, Cd19, Apmap, Setd2, Tmem237, Ube2s, KHDC3L, Ttr, Vamp5, Arl9, Trim23, Steep1, Ppp2r1a, Galnt2, Rasgrp4
